Organism: Homo sapiens
Source: Enrichr library PheWeb 2019
Set type: genes mapped to variants associated with a trait
Resource: http://pheweb.sph.umich.edu/

Genes (38):
- AARS1 (alanyl-tRNA synthetase 1)
- AC009060.1
- AP000304.12
- ARHGAP5 (Rho GTPase activating protein 5)
- CDH9 (cadherin 9)
- CLEC18C (C-type lectin domain family 18 member C)
- DLGAP2 (DLG associated protein 2)
- EXOSC6 (exosome component 6)
- FCAR (Fc alpha receptor)
- FHAD1 (forkhead associated phosphopeptide binding domain 1)
- FKSG63
- FTO (FTO alpha-ketoglutarate dependent dioxygenase)
- IRF2BP2 (interferon regulatory factor 2 binding protein 2)
- ITSN1 (intersectin 1)
- LMO4 (LIM domain only 4)
- MAGI1 (membrane associated guanylate kinase, WW and PDZ domain containing 1)
- MYO1B (myosin IB)
- NDST3 (N-deacetylase and N-sulfotransferase 3)
- OPCML (opioid binding protein/cell adhesion molecule like)
- OSBPL10 (oxysterol binding protein like 10)
- PABPC5 (poly(A) binding protein cytoplasmic 5)
- PCDH17 (protocadherin 17)
- PCTP (phosphatidylcholine transfer protein)
- PTPRS (protein tyrosine phosphatase receptor type S)
- QSER1 (glutamine and serine rich 1)
- RP11-180C1.1
- SLC1A7 (solute carrier family 1 member 7)
- SNAP91 (synaptosome associated protein 91)
- SNX7 (sorting nexin 7)
- TMEM131 (transmembrane protein 131)
- TPRXL (tetrapeptide repeat homeobox like (pseudogene))
- TSPAN18 (tetraspanin 18)
- ULK4 (unc-51 like kinase 4)
- USP44 (ubiquitin specific peptidase 44)
- VWA3B (von Willebrand factor A domain containing 3B)
- WIPF3 (WAS/WASL interacting protein family member 3)
- WNT7A (Wnt family member 7A)
- XTBD1 (XRN2 binding domain containing 1)

Set: Morbid obesity
